# ATN-1

Organism: Homo sapiens
Source: Harmonizome dataset GDSC Cell Line Gene Expression Profiles
Set type: cell line
Association: gene-cell line associations by differential expression of gene across cell lines
Measurement: gene expression by microarray

A immortal human blood cell line cell that has the characteristics: Adult T-cell leukemia. HTLV-1 pro-virus DNA(+). (Cell Line Ontology, CLO_0050985)

High expression (276):
CLEC4M, IL3, TPO, ATXN7L1, CCR8, MAGEB3, RIOX2, AIRE, PSTPIP1, RAB11FIP5, UQCRC2, CD58, HIP1, CD2, RPS6KA5, HMGN5, RNF4, ELAC2, NME7, TUBA3C, THBS4, SOWAHC, SGMS1, LYRM4, IL2RA,
ZNF365, WWC3, GNLY, ZDHHC18, DDX19A, IL3RA, MYO1F, SPMAP2, NDUFA7, KLF2, NCALD, SSX1, ANXA6, ATP2C1, CSF2RB, HECA, CEP68, TRAF3IP3, TAF1B, PHKG2, CDC14A, MAOB, SSX3, KCNA3, TBX21,
APOL3, SLC13A4, MAP3K14, ZNF267, ADCY1, MAGI1, BLZF1, S1PR5, KIF2A, ADGRE1, TREX1, HLA-DOA, USP4, KIAA0319L, KCNK10, MYOM1, APOBEC3A, GNAI2, HTRA2, ZNF257, TRAC, NCAPH, LAG3, SCNN1B, SNRNP27,
SLC28A3, FUT7, SPINK2, CD70, TICAM1, PSMB8, KMT2A, ITGB7, EPS15, TNIP2, CD177, HYI, RUNX3, ANKRD55, COL26A1, SLC75A1, PPM1G, FABP6, LILRB4, CHST12, MYD88, PRF1, TNFRSF8, PADI4, RNF31,
PRDM1, RFX5, ITGAM, SELPLG, TYK2, UCN, S1PR4, ACTR1B, SLC25A38, TRADD, ENPP2, TSPY1, ATP8A2, SEMA3G, EZH2, IKZF1, MAGEB1, AURKC, SSX2, FCER2, ACSBG2, DOK1, SMC4, PMCH, INO80B,
DCTN1, HLA-DRB6, CYTIP, HYAL3, ACAP1, LRCH4, HLA-DQB1, HLA-DPB1, IQSEC1, F2R, CYB561D2, CD4, SKAP1, RRM2, ICAM3, LGMN, ADA2, TADA3, RGS6, PTPRN2, FLT3LG, ELK4, CISH, IL2RG, HIGD1A,
KCNJ12, TAP1, COPE, CORO1A, TACC3, ARL5A, SNRPG, TTLL3, IL12RB1, FARS2, STX4, CD74, PLK1, ESYT1, NME6, PAGE1, BATF3, GZMH, BCL7B, PDE4A, TRA, PFN1, TNFRSF1B, IL32, ISLR,
HLA-DQA1, MYOG, EIF2B5, MXD4, ATP13A1, HLA-DRB1, CMAHP, BTN2A2, TRAPPC10, CYP19A1, LARGE1, AGFG2, HLA-DRB4, AIM2, TRIM26, MTF1, KIF22, STX10, CIDEB, CD247, PARP12, SMARCA2, ARID5A, TNFSF9, AGAP2,
VPS37A, CCR4, ASB9, SNRK, KLK2, FMNL1, JUND, RFWD3, NINJ2, DYNC2H1, GPS2, ITSN2, RIN3, SERPINA7, ASMT, TAP2, CIITA, FBRS, PARP3, MED18, NFYC, IL21R, NSMCE2, NUP210, PPM1B,
DMRT1, CCR7, NPHP1, GMEB1, CD93, CX3CR1, NCAPG, LIME1, TRPM6, PHACTR1, FOXN1, NCAM2, ITGAL, OPCML, LMO4, LPIN1, DDX18, PPM1H, ZBTB32, CEP55, DHPS, YPEL1, CLC, RCAN2, GCH1,
LRP8, CFTR, CD53, SQOR, AHSP, MAGEB2, DPEP2, CXCR3, ADGRE5, CCL5, YJU2, SP140, RCBTB2, HLA-DMA, DOK2, DNAH7, SLC4A1AP, HSPA1L, RASSF1, PTP4A3, HCFC1, ATXN1, TMEM109, NUBP1, FHOD1,
NSD2

Low expression (249):
CUL5, RCOR1, USP6NL, RASSF3, INPP5A, SEPTIN8, SOS2, PEX5, TUBG2, CNN3, HERC2, ZNF32, OXR1, DENND5A, BAZ2B, HSBP1, NEK3, IL17RC, PAX4, POLR2G, B4GALT6, ADH1B, PCDH9, FMNL2, SIAH1,
ANKRD11, TRAF3, EI24, RIPOR1, TRIM32, LHFPL2, PEX11A, MASP1, MARCKSL1, ZNF467, CACNG4, ENDOD1, LONRF3, DPY19L4, CHST5, NEFL, NPL, MBTPS1, MFAP3L, MAP4K5, MMRN2, TTC9, PPP2CB, EN1, MAGI2,
ENC1, DNAJC15, IDH2, SNX24, LZTFL1, ZDHHC7, ZFHX3, BCAR3, SMARCD3, SCML2, SPRY1, ADRA1B, PATJ, PRKD3, SLC25A4, ABHD10, DUSP8, FMO2, PARP8, OBSL1, LENEP, ITM2C, STRAP, ZNF84, SPATA6,
DIP2C, KLF9, TSC22D1, PLXNA3, TPM2, SPA17, PGM3, KDM5B, CNNM4, ATP6V1A, SRD5A3, ZNF480, ZKSCAN4, BBS1, DERA, FSCN1, PIK3R3, MORF4L2, BACE2, HOXD1, BRD3, MPZ, TMEM106B, HEBP2, ARMCX1,
AGGF1, HSD17B12, GABARAPL2, TMEM39A, SLC39A8, MANBA, SOX21, SPRY2, STEAP4, NDUFC1, PPIC, WASF3, RBFOX2, B3GNT2, TXNRD3, ADD2, SLC9D1, MYOZ1, GPRASP1, SCML1, SLC35G2, NCKAP1, NPEPL1, RAB4A, DNMBP,
METRN, DNASE1L3, TCF7L2, CD81, SMAD1, MCTP1, COL2A1, ENAH, ARHGEF17, CSNK1G3, MAP4K4, SH2B3, WDR4, ZNF696, APBB2, CAMSAP2, GNG12, ALDH3A2, SMAD3, PIK3C2A, HRK, KIAA0513, KCTD3, MRPS35, EDNRB,
ZSCAN9, SLC31A1, ORAI2, NUDT9, RC3H2, FKBP14, MIPEP, MSRA, GOLM1, CYP27A1, ATG10, CPNE3, LACTB2, CELSR1, MS4A1, GALNT2, PDHX, SPG7, RAPGEF2, SLC5A5, RASL11B, RNF39, SLC12A5, CLEC16A, FHL3,
GGA2, BID, OFD1, ZNF395, LAMC1, GAS2L1, FBXO28, SH3GL3, HSPB1, MATN3, BCL7A, SLC41A3, CRIP2, HSP90B1, CTNND1, RARB, TAGLN3, ARL1, SLC17A4, FKBP2, CBS, FAT4, SNX19, KLHL11, PSEN2,
PTK7, LOXL2, PPP1R26, NPAT, FBXO3, LSP1, RPH3AL, MORC4, ZCCHC14, ABCG1, SGK2, AKAP12, MAPK6, TRIM44, JAM3, PTCH1, XPO4, AMBP, RAB13, NNMT, CLEC4E, MYO6, CDK2AP1, LANCL1, SOX13,
PACRG, GCM2, TMEM132A, SMU1, DKFZP564C152, ZMYM1, ZBTB10, BCL2L2, YOD1, IL13, KCTD12, FZD1, HAMP, MAPK1, TWF1, TBL1X, KCNQ1, KLF4, ATOH1, OPRK1, ESD, MYH15, DUSP9, DDX47
